Organism: Homo sapiens
Source: Probes & Drugs

Targets (29):
- ALDH1A1 (aldehyde dehydrogenase 1 family member A1): biochemical pActivity 5.2
- ALOX15 (arachidonate 15-lipoxygenase): biochemical pActivity 6.6
- APEX1 (apurinic/apyrimidinic endodeoxyribonuclease 1): biochemical pActivity 5.4
- BRCA1 (BRCA1 DNA repair associated): biochemical pActivity 4.5
- CSNK2A1 (casein kinase 2 alpha 1): biochemical pActivity 7.09
- CSNK2A2 (casein kinase 2 alpha 2): biochemical pActivity 7.22
- CSNK2A3 (casein kinase 2 alpha 3): biochemical pActivity 7.22
- CSNK2B (casein kinase 2 beta): biochemical pActivity 7.22
- CYP3A4 (cytochrome P450 family 3 subfamily A member 4): biochemical pActivity 5.2
- DYRK1A (dual specificity tyrosine phosphorylation regulated kinase 1A): biochemical pActivity 5.23
- FBXO3 (F-box protein 3): biochemical pActivity 6.0
- HPGD (15-hydroxyprostaglandin dehydrogenase): biochemical pActivity 4.95
- HSD17B10 (hydroxysteroid 17-beta dehydrogenase 10): biochemical pActivity 5.3
- KDM4E (lysine demethylase 4E): biochemical pActivity 5.45
- KMT2A (lysine methyltransferase 2A): biochemical pActivity 4.58
- MAOA (monoamine oxidase A): cellular pActivity 4.77
- MAP2K1 (mitogen-activated protein kinase kinase 1): biochemical pActivity 5.45
- MAPK1 (mitogen-activated protein kinase 1): biochemical pActivity 5.1
- MAPT (microtubule associated protein tau): biochemical pActivity 5.6
- MEN1 (menin 1): biochemical pActivity 4.58
- RAD52 (RAD52 DNA repair protein): biochemical pActivity 5.75
- RAF1 (Raf-1 proto-oncogene, serine/threonine kinase): biochemical pActivity 4.9
- RECQL (RecQ like helicase): biochemical pActivity 4.5
- RORC (RAR related orphan receptor C): biochemical pActivity 5.62
- SERPINE1 (serpin family E member 1): biochemical pActivity 5.36
- TDP1 (tyrosyl-DNA phosphodiesterase 1): biochemical pActivity 6.0
- THRB (thyroid hormone receptor beta): biochemical pActivity 4.47
- TP53 (tumor protein p53): biochemical pActivity 5.3
- USP2 (ubiquitin specific peptidase 2): biochemical pActivity 5.4

Compound: QUINALIZARIN
